Set: Oral pharyngeal disorders
Species: Homo sapiens
Database: Enrichr library Rare Diseases GeneRIF Gene Lists
Set type: genes associated with a disease
Resource: https://www.ncbi.nlm.nih.gov/gene/about-generif

Genes (213):
ABCG2, ADH1B, ADH1C, ADM, AICDA, AKT1, ALDH2, ANKK1, ANO1, APEX1, ARG2, BATF, C6orf15, CALCA, CASP3, CASP8, CCND1, CCR10, CCR9, CD163, CD27, CD4, CD44, CD5, CD6,
CDH1, CDH11, CDH2, CDKN1A, CDKN2A, CFLAR, CHEK2, COMT, CRP, CTNNB1, CX3CR1, CXCL13, CXCL14, CXCR4, CYB5B, CYLD, CYP1A1, CYP1A2, CYP26A1, CYP26B1, CYP2A6, CYP2C8, CYP2C9, CYP2E1, CYP3A4,
CYSLTR1, CYSLTR2, DEFB1, DELEC1, DLEC1, DRD2, E2F1, E2F2, EGFR, EPHX1, ERBB2, ERCC1, ERCC2, ERCC4, ERCC5, FADD, FANCG, FAS, FASLG, FCAR, FCRL1, FGF2, FGFR4, FHIT, GAL,
GALR1, GALR2, GJB5, GPN1, GPX1, GSTA2, GSTM1, GSTM3, GSTP1, GSTT1, GSTT2, HEXB, HIF1A, HIPK2, HLA-G, ICAM1, IFI16, IFIH1, IFNG, IGF1R, IL10, IL17A, IL1A, IL1R1, IL2RA,
IL4, ITGA3, ITGAX, ITGB1, JCHAIN, KDM3A, KDM4C, KRAS, KRT19, LAMC3, LHPP, LIG3, LIG4, LILRB1, LPCAT2, LRP5, LTA, LTBP1, LZTS1, MAOA, MAOB, MBL2, MDM2, MET, MGMT,
MIF, MIR122, MIR1269B, MIR137, MIR146A, MIR21, MIR422A, MIR874, MMP12, MMP2, MMP3, MMP9, MOGS, MPO, MRC2, MTBP, MTHFR, MUC1, NAT2, NEIL1, NEIL2, NFKB1, NLRP1, NLRP3, NOD1,
NOD2, NOS2, NOS3, NQO1, NT5E, OAS1, OGG1, PAK1, PCNA, PDCD1, PGLYRP3, PGLYRP4, PIK3CA, PLAUR, POLB, PRSS8, PTPRC, RAD51, REL, S100A7, SELPLG, SERPINB13, SIRT1, SMARCA2, SNAI1,
SOD2, SST, SSTR1, ST14, STAT6, SULT1A1, TAS2R13, TBX21, TGFB1, TGFBR2, TLR2, TLR3, TLR5, TLR7, TNF, TNFAIP2, TNFRSF13B, TNFRSF4, TNFRSF9, TNFSF13B, TP53, TP73, TRAF3, TRB, TRPA1,
TRPV1, TWIST1, TYMS, UGT1A7, UNG, VEGFA, WRAP53, XRCC1, XRCC2, XRCC3, XRCC5, XRCC6, ZAP70
